Organism: Homo sapiens
Source: ChEA3 tissue library, prostate
Content: genes co-expressed with the factor in samples of this tissue

Co-expressed genes (300):
AC144530.1, RP11-575G13.2, DCAF13P3, MTATP6P15, RP1-168P16.3, RPL31P58, RPL26P19, RPS7P15, ST13P10, RP11-331F4.4, RP11-73M18.11, PSMA2P1, RP5-1049G16.4, RP3-521E19.3, RPL9P32, RP11-278C7.2, RP11-556O9.4, RP11-162A12.3, RLBP1, ABCD2, RPL21P28, RPL9P30, CTD-2566J3.2, CTD-2560C21.1, RP11-420K14.6,
ZDHHC4P1, HNRNPMP1, RP11-116K4.1, KLRC4, RP1-7G5.5, FCF1P8, CTD-2028E8.1, NPM1P19, RP11-368M16.3, CTC-559E9.13, RP11-325L12.5, MTND2P5, RP11-17G11.1, RP11-106D4.3, RPL21P120, DNAAF11P1, RP11-115A15.4, RPL30P13, RP11-321E8.8, RAF1P1, RP11-187E13.3, RP11-76E17.1, OR5H8, RP4-620E11.4, WBP1LP8,
RPL31P12, RP11-382N13.6, RP11-517A5.6, AC013262.1, VN1R84P, PRDX3P4, SEPTIN10P1, VDAC1P12, RPS26P35, PRSS56, CTA-440B3.1, PPP1R2P6, RPL35AP31, AC011530.4, KRT8P35, MRPS10P2, WI2-89927D4.1, OR4F28P, VN1R21P, BTF3L4P4, ATP5PBP1, HMGN1P2, AC141272.1, UBE2V2P2, IGKV1D-33,
RP11-139E19.2, BNIP3P26, NPHS1, CTC-575C13.4, RP11-667M19.1, RP4-576H24.4, RPL23AP33, CTD-2017C7.3, RP11-451F14.1, RP11-269G24.8, RP11-329J18.4, RPL21P8, RPS7P7, IGHV3OR16-9, HTR5BP, MIP, RP11-474L23.3, LLNLR-304A6.2, RP11-305O4.2, RP11-423E7.1, GLIPR1L1, RPL36AP48, RP11-777F6.3, RP11-841C19.1, TAF9BP1,
BRI3BPP1, CTD-2102P23.1, RP11-106J23.1, RP11-119H12.1, RPA2P3, RP11-115M14.1, IL22, RP11-109G23.1, CTD-2313N18.8, RP11-443F16.1, RP11-94P14.1, ZNF29P, MTCO1P7, SUMO2P10, RPS2P41, METTL21AP1, ACTG1P12, AC093899.3, TIMM9P2, CENPCP1, MAB21L1, CTD-2224J9.4, RPL38P1, RP11-178C3.6, IGHD3-16,
SNRPGP18, RPL12P45, RPS7P11, RP11-511H9.3, RP11-666A8.11, RP11-712B9.6, EDDM3CP, MS4A10, RP11-861E21.3, CTD-3233P19.7, RP11-87O11.1, RP11-53I6.1, RP11-632K21.3, IGHV1-17, RP11-177A2.5, RP11-489C13.1, RP11-673D15.9, RP3-509I19.1, RP11-468N14.3, RP11-10I6.2, CTD-2533G20.1, IGLV3-4, RP11-525G12.1, RPS29P22, SNRPGP14,
RP13-585F24.1, ATP1B1P1, DNAJC28, DUTP7, MARCKSL1P2, CTD-2561J22.2, UBE2V1P1, ATP6V0CP1, RP11-8L18.3, RP11-313I2.6, RPS6P16, ACSM4, RPL7L1P11, ATOH7, RP11-15E18.5, RP11-480G3.1, AC005534.6, RP11-801G16.2, CENPUP2, ITM2BP1, RP11-734J24.1, RP11-113A11.1, RP11-361M10.3, OR4F16, OR4F29,
DDX18P5, GDF5-AS1, KLRC3, RPL15P18, AC010468.3, RP11-712L6.8, RP11-1396O13.15, HMGB1P14, KRTAP12-2, RP11-331H13.1, RPL21P5, RP11-566K19.12, EGLN3P1, AC093698.4, RPS15AP1, CPNE9, ZNF969P, ANGPTL6, RP11-134E15.2, RP11-552O4.2, RP11-433P17.1, RP11-677M14.6, MORF4L1P1, AL662852.1, AL929561.1,
BX248413.1, CR388407.1, CR547123.1, CR933783.1, RP11-56H7.2, RP11-241K18.2, CFHR3, RP11-46I8.1, RP11-43D4.2, OR2AJ1, KRR1P1, RPL17P33, RP11-263K4.1, RP11-255H23.5, HMGN1P19, IGHJ3P, CTD-2537L20.1, RP11-539G18.1, RP11-861L17.2, RP11-449L13.2, SMIM17, RP11-665E10.3, RPS27P22, AC133141.1, RFX4,
AC009245.3, IMPDH1P10, SMARCE1P4, RPL5P35, IGHV1-68, RP11-56L13.4, S100A11P1, UBE2V2P1, AC105339.1, AC002075.4, RP11-429P7.1, CCDC83, RPL7L1P1, RP11-19G24.2, RP11-248J23.5, CTD-2540L5.9, VN1R81P, TAS2R15P, SULT2A1, THUMPD1, SIGLEC15, RP11-798G7.4, RP11-278C7.1, OLAH, CH507-152C13.4,
TAS2R50, TRAJ5, DNAH10, RP11-56B16.1, RP11-241F15.3, RPL32P26, UBE2V1P2, IGKJ5, RP5-1163L11.2, RP11-350D17.3, HNRNPA1P29, CFL1P7, RP11-445J14.1, RP11-271C24.3, CTC-527H23.1, TAS2R43, DPRXP1, TET1P1, RP11-507E23.1, NXNL1, TIMM9P1, MEMO1P1, RP5-1053E7.2, EEF1B2P3, IGLJCOR18,
EEF1B2P1, MTND3P10, RP1-37M3.8, IGLV1-50, PABPC1P4, RPL21P65, SERTAD4BP, IL3, RP11-19G24.1, RP11-587D21.1, RPS16P8, GAPDHP31, RP11-112J1.1, RP11-1166P10.6, DDX18P1, RP11-129B9.1, RP11-424M22.1, OMG, IGLV2-5, RP11-212D19.5, MTCO3P45, RP11-50D9.1, RP11-1006G14.3, OCLM, RP11-108M11.3

Transcription factor: ZNF624 (zinc finger protein 624)
